# Uterine Cervical Neoplasms

Organism: Homo sapiens
Source: Enrichr library PhenGenI Association 2021
Set type: genes mapped to variants associated with a trait
Resource: https://www.ncbi.nlm.nih.gov/gap/phegeni

Genes (30):
INSIG2, HLA-DQA1, ZNF804B, ZNF70P1, SLC19A3, SNORD3F, EXOC1, TTC7B, SLAMF7, CBLN2, ZPBP2, HLA-X, MYOM2, GSDMB, SLC19A4P, RNA5SP173, EN1, MICA, HLA-DRB1, GTSCR1, GCNT1P5, LINC00290, HCG25, RPL21P119, LY9,
RNA5SP404, CDH13, GSAP, KBTBD11, TMEM97P2
